Organism: Bos taurus
Source: Gene Ontology annotations
Aspect: biological process
Evidence codes: IBA biological aspect of ancestor; IEA electronic annotation

Genes annotated directly (1):
- CHD7 (chromodomain helicase DNA binding protein 7): involved in, IBA; IEA

Further genes annotated to more specific terms (15):
ATP8B1 EGR2 HOXA1 NEUROG1 NRP2 PHOX2A PLXNA1 PLXNA3 PLXNA4 POU4F1 SIX1 SIX4 TFAP2A TIFAB TMEM126A

GO term: cranial nerve development
The process whose specific outcome is the progression of the cranial nerves over time, from its formation to the mature structure. The cranial nerves are composed of twelve pairs of nerves that emanate from the nervous tissue of the hindbrain. These nerves are sensory, motor, or mixed in nature, and provide the motor and general sensory innervation of the head, neck and viscera. They mediate vision, hearing, olfaction and taste and carry the parasympathetic innervation of the autonomic ganglia that control visceral functions.
Identifier: GO:0021545
Parent terms: is a nerve development
Child terms with annotated genes: olfactory nerve development (2); optic nerve development (1); oculomotor nerve development (2); trochlear nerve development (1); trigeminal nerve development (6); abducens nerve development (1); facial nerve development (4); vestibulocochlear nerve development (4); cranial nerve morphogenesis (11); cranial ganglion development (3)
